# catecholaminergic polymorphic ventricular tachycardia 3

Organism: Homo sapiens
Source: Alliance of Genome Resources disease annotations
Evidence codes: IAGP association of genotype and phenotype

A catecholaminergic polymorphic ventricular tachycardia that is characterized by early onset mortality and has material basis in variation in the chromosomal region 7p22-p14.

Associated genes (1):
- TECRL (trans-2,3-enoyl-CoA reductase like): implicated, IAGP

Identifier: DOID:0060677
Synonyms: CPVT3; CVPT3; TECRL-RELATED CONDITION; TECRL-RELATED DISORDERS
Parent terms: is a catecholaminergic polymorphic ventricular tachycardia
